Organism: Homo sapiens
Source: Harmonizome dataset HMDB Metabolites of Enzymes
Set type: metabolite
Association: protein-metabolite associations by manual literature curation
Measurement: association by literature curation

Genes (34):
APOA1, APOA4, APOA5, APOB, APOC3, APOE, CD36, CEL, CES1, CETP, CPT1A, CPT1B, CPT2, DGAT1, DGAT2, LIPA, LIPC, LIPE, LIPF, LIPG, LPL, MGLL, MOGAT1, MOGAT2, MOGAT3,
MTTP, P4HB, PLB1, PNLIP, PNLIPRP1, PNLIPRP2, PNPLA3, PNPLA4, SLC27A1

Set: TG(15:0/22:5(7Z,10Z,13Z,16Z,19Z)/20:5(5Z,8Z,11Z,14Z,17Z))
Link: http://www.hmdb.ca/metabolites/HMDB43768
